# IRF6 (interferon regulatory factor 6)

Organism: Homo sapiens
Source: ChEA3 tissue library, skin
Content: genes co-expressed with the factor in samples of this tissue

Co-expressed genes (300):
C1orf116, ST14, SERPINB5, KRT17, F2RL1, ADGRF4, TJP2, CDH3, TACSTD2, DAPP1, GPR87, DSG3, S100A14, MPZL2, FERMT1, MISP, EFNB1, GJB3, SFN, CDH1, LIPG, TMBIM1, CYB5R1, NCF2, UGT1A6,
GNA15, LIMK2, F11R, TMCC3, GALNT3, SLC20A2, CBLC, COL17A1, HES2, SPINT1, FGF11, TGFA, LAD1, SRMS, ANXA8, ANXA3, BNC1, GJB4, KIAA0040, C1orf74, CDCP1, IL20RB, SDC1, ARTN, JUP,
LRRC8A, INAVA, ZNF185, MYO5B, BAIAP2L1, IL1RN, PLEKHG3, CNKSR1, SACK1H, SPINT2, CLDN1, CDS1, CXCL16, TNFRSF10A, HAS3, ESRP2, LAMB3, PITPNM3, DDR1, GJB5, ANXA8L1, ESRP1, B3GNT3, SOWAHB, S100A16,
ADAM8, IL1A, IL18, MAOA, KCNK1, MICAL2, SMURF1, AJUBA, CLDN7, SOX15, FGD6, FAM110C, ARHGEF5, AFAP1L2, ETS2, RASSF10, MST1R, FXYD3, COL4A6, FLRT3, ADIPOR1, MICALL1, KRT5, KRT6A, EVPLL,
ELMO3, TSPAN1, GM2A, CRB3, LSR, PROSER2, KPNA7, PLCH2, KRT17P1, IL36R, RPS6KA1, FGFBP1, SEMA3F, RAET1L, KHNYN, FLNB, MYC, PRRG2, WNT10A, ARHGEF37, NHSL3, LLGL2, EZR, ITGB4, ITPKC,
DUSP7, SEMA4B, WNT7A, GRB7, RTKN, UPK3B, PAK6, CLTRN, TRIM29, MDFI, NOTCH1, CELSR1, NECTIN1, EFNA1, LEMD1, PTHLH, SOX9, UBE2H, CRYBG2, CHMP4C, TMEM102, SH3BP1, EPS8L2, PKP2, USP43,
MACC1, CARD10, AREG, PLXNA2, LRP11, OTOP2, C22orf23, EPB41L4B, TNFRSF21, ALS2CL, VPS4B, DDIT4, TMEM61, BICD2, STXBP2, UBAP1, XDH, RNF19B, CKMT1A, TP63, MMP28, GALNT18, TMEM154, ITGA6, B3GNT5,
SSH3, MYO1E, SLC2A9, FRMD4B, B4GALNT3, MALL, TMEM63B, MAP7, RIPK4, CLDN4, KCTD11, ARHGEF34P, PTGFRN, ITGA3, BLNK, NDRG1, PRKCZ, KDF1, HACD2, TUBA4A, PRNP, PKP3, TMEM139, EHF, TICAM1,
ZMYND15, WNT9A, BTG2, TNS4, PKP1, MAPK13, TBC1D2, ADAM15, LAMA3, MKNK2, SLC38A5, ZBED2, CDC50B, OVOL2, EGFR, RIOK3, PLEK2, TINAGL1, TNFAIP3, STON2, RCOR1, MINK1, TMEM40, EPGN, CKMT1B,
MARK2, AL450992.6, KDM1B, CRYBG1, THSD1, ENTPD2, PPIP5K1, PPL, RNF43, SOWAHC, ARHGEF16, EPHB3, CAPN1, CHST15, DEF6, MYH16, LURAP1L, SERPINB2, SYNGR2, RP11-456N14.6, TPD52L1, IRX4, MAST4, ALDH1A3, LPAR5,
ST6GALNAC2, ARL14, DSCAM, TMEM265, TGM1, RHOD, GREP1, MAP3K9, TMEM45B, DGKA, WNT7B, BCAM, DUOXA1, TMOD3, MARK1, HBEGF, GRHL3, RAB25, PPP1R13L, FAT2, TNK1, MBD1, TSTD1, PIP4K2C, RHOV,
SLC31A2, ARHGEF28, FAM187B2P, KLK4, OSBP2, PLAU, VEGFA, NLRP3P1, CDKN2B, PCDH1, JAG1, OXSR1, RNF128, MYO1B, CES2, IGFL1P1, KRT8, CITED4, SIAH2, ITPR3, UGT1A3, AHNAK2, LNX2, CLCA2, CEP170B
